Gene set: hsa-miR-4712-5p
Species: Homo sapiens
Database: Harmonizome dataset TargetScan Predicted Nonconserved microRNA Targets
Link: http://www.targetscan.org/cgi-bin/targetscan/vert_70/targetscan.cgi?mirg=hsa-miR-4712-5p
Set type: microRNA
Association: target gene-microRNA associations predicted using nonconserved miRNA seed sequences
Measurement: association by computational motif search

Genes (275):
ZNF621, SAMD3, STK17A, MAOA, CCDC60, ZNF154, KCNJ1, MRPL15, LUZP6, SP4, NUDCD1, XPNPEP3, MNX1, NTRK2, CKS1B, MAGT1, NCAM2, ADGRV1, RYR1, DIAPH3, DCUN1D3, ZNF107, STAG3L2, LPIN1, KCNMB2,
EIF4G3, TDP1, HKDC1, ECI2, SAMD7, AGTR2, RAD23B, TARS1, TIMCC, SCG2, PCDHB3, STAG3L3, AMIGO2, MATN2, PAFAH1B2, ZNF737, TNN, CRNN, PTPN2, GLYATL3, TMEM132C, EPHB1, ZNF829, DTX1, MOG,
ZNF514, RCHY1, MTPN, COMMD6, UBE2J1, CNEP1R1, HERC4, SIRT7, STRN3, GBP6, TOR1AIP2, TNFRSF10B, RBM46, PHKA1, GOLGA6L1, AP3S2, KAT2B, ELL2, MLEC, IDH3G, HPGD, LBR, DHTKD1, GOLGA6L6, CLEC4A,
TMEM185A, MINDY4, RSAD1, ARPIN-AP3S2, ZG16B, LYPD5, SRSF10, POMT2, PYGM, IRF2, PIGO, ENDOV, FHAD1, CARM1, ANKRD33B, RAC2, CCDC85A, ABI1, NEU3, SLC30A6, XAF1, COLQ, KLHL28, GTF3C1, TRPS1,
TTL, RNF2, DCUN1D1, OGT, ZNF765, ANXA6, POP7, TYW3, ZNF606, CSGALNACT1, NKAIN4, PDCD2, PAN2, BCAN, EXPH5, OAF, TIFA, FAM20B, RAB11FIP4, MRC1, FREM2, IST1, ALG9, DTNA, FMO1,
DCAF12L1, CXorf38, TGDS, LUZP4, YAE1, TBC1D13, CCDC102B, TXNDC12, ZNF764, ZNF33A, PRIMA1, TPM3, DNER, SUCNR1, PPFIA2, ZNF875, LATS2, STAU2, CARNS1, CAV2, KPNA1, AADACL3, ZNF33B, ZNF169, SPIN4,
TCL1B, PKD2, IGF2BP2, CHDH, AFG2A, MR1, THAP4, MAGEA5P, MESP1, SH2D5, RRAGB, SEC23B, PARVA, ZNF215, MAN2B2, KDR, CDKL4, TMCC2, LOC100533997, UBR3, XRN2, S1PR3, BCCIP, TAF7, BAZ1A,
PABIR3, EPHA7, GCLC, SLC25A24, GCSAML, KRTAP3-2, GOLGA6L9, ARPP19, PBK, TP53INP1, XK, C8orf44-SGK3, SBNO1, SGK3, RAB23, ZNF233, AMOT, RAI1, TOP1MT, BRI3, ARHGEF38, C12orf42, SACS, TLR7, HDGFL3,
RAP1GDS1, FBXL19, SBSN, PTX3, NEK11, ELOVL4, ASTN1, DEUP1, PPP1CC, ANKFY1, ABHD12B, PTPRB, TFAP2C, CYB561D1, RAB27B, KIF3B, RCN2, IL31RA, HSDL2, POGLUT3, TSPYL5, PITRM1, POGZ, LIN28A, FGD2,
RASSF3, UQCC6, FBXW7, LIMK2, GPD1L, STMN1, ZFYVE28, STAC2, HEMK2, CEP72, SH3TC2, UNC13B, UBQLN1, VTA1, BNIP2, GLCCI1, CDKAL1, RCOR2, KCNK1, ZDHHC11, SOX2, ZFP90, DLG1, ADAM22, NPAT,
SOWAHB, TRDMT1, NXPH1, ERC2, CAPN1, BCL11B, ZC3H7A, TRAF6, NFATC2IP, EGF, COL5A2, CCNO, LPGAT1, EMX2, FGF14, ZNF175, TIMM17A, ARHGAP31, KCNJ3, DOCK8-AS1, SEPHS2, IARS2, NCOR1, EIF1AX, COA8
